Upregulated genes in doi: 10.1038/srep37099
Homo sapiens, Enrichr library Enrichr Users Contributed Lists 2020

Set type: gene lists contributed by users
Resource: https://maayanlab.cloud/Enrichr

Genes (643):
COL5A1, RBM22, FBP1, IRF3, CDK10, GZMM, FCGRT, LPIN1, TOX, ZNF318, LSP1, SLC25A22, LAIR2, HNRNPA1L2, OXA1L, RAB11FIP3, TXNIP, ST6GAL1, PROSER1, HPX, THOC1, PMS1, TIAM1, DNASE2B, RBM10,
ZNF512B, SETD2, GPSM3, RAB5A, CD46, PRKRIP1, PMCHL2, PSKH1, ARHGAP25, MCM3AP, CORO1A, KIR2DP1, PRPF31, NXF1, MAT2B, GTF3C1, NBEA, CPAP, CAMK2G, SYMPK, DAZAP2, SON, TNFRSF25, DCAF15, NELL2,
DIAPH3, KIR3DL1, DBP, SWAP70, BCL9, NDUFA10, FNBP4, CD93, HARS2, PDPK2P, SRPK2, ASH1L, ALDH3B2, INPP1, MFSD6, VRK3, ARID1A, SH3TC1, STAT6, SUGP1, ZW10, EPHB6, SOX4, CS, PPP1R13B,
SPPL2B, KIR3DL3, CEP85, NCAPD2, AKTIP, RRN3P2, ERBB2, CHD4, CDKN1B, BRD3, PRKAG2, PDPK1, KCNC1, IL16, SRRM2, RING1, ITPKB, UBE4B, IL2RB, AKAP17BP, SUN2, KIR2DS4, TNFRSF1B, BRD8, ACRV1,
GABRA4, DIP2A, LTB, XPC, ALDH1A1, ZNF880, RFXAP, CTSZ, GPRASP1, SLC35E3, WDR37, SETX, CXCR4, LAMC3, ZNF266, INPP5E, ARHGEF9, NIPAL2, PBXIP1, CACNG1, UVRAG, HNRNPD, PER2, WDR11, SLC19A3,
FBXO38, PCGF3, NAT10, PNRC1, KIR2DL5A, PRPF6, CTCF, CAPN3, KDSR, MPI, PTPRM, CTC1, RBM26, AP2A2, ZXDC, KCNIP1, CCNO, ATN1, ABHD8, SMARCC2, SASH3, UBE2I, MGA, LGALS9B, SRP54,
DDX51, ALDH2, FAM120A, HMGN2, GRAMD4, KDM4A, KIR3DL2, ARHGAP32, GNAI2, GTPBP3, LAIR1, SGSM3, SRSF5, NFYA, CR2, EIF4A3, FCHO1, GOT2, ITPR3, CYFIP2, HNRNPK, B3GALT5, GRP, CEP192, PRKY,
PICALM, SNRK, OCM, MAB21L2, SLC7A6, MAN1C1, SCAMP2, MCCC1, NUP210, ATF7, PRDX3, ITGA5, GSPT2, HNRNPA1L3, ZC3H4, ATM, MAP1LC3B, EIF3L, CCNG2, LUC7L, TGIF1, EWSR1, VAV1, SNRNP200, UTRN,
CYTH1, SULT1A4, ZFP36L2, CSNK1E, TPH1, PILRB, SNRNP70, ARHGAP17, PABPN1, GCDH, MAPKBP1, SULT1A3, MEX3D, MYO15B, PUM1, FTSJ3, WDR6, RBBP4, PARP4, CNTN1, LUC7L2, CAPN10, MYO9B, MATN2, TRAPPC12,
LTBP4, KIR2DL4, VPS13C, ZC3H7B, ZNF638, CLPTM1, PTCH2, NIPBL, TRAF5, ORC2, RETSAT, CHST4, SETD4, SCAP, PLK3, TRMT2A, RPS4X, PARP1, DHX16, NUP50, S100PBP, MED22, IRF8, ACIN1, LIMD2,
MTA1, EXOSC10, HNRNPUL2, SCMH1, MCM3, BLMH, FFAR2, OCM2, PAPOLB, TOB1, KIR2DS2, PRKCH, SPRR1B, DET1, SCN2A, FAM193B, WRAP53, POGZ, MBD2, PRKAB1, CSTF2T, MB, IKBKB, MAP3K3, CFP,
COBLL1, KCNMB4, JMJD1C, E4F1, RRN3, LRCH3, NSUN5, MED23, NSUN5P2, NPFF, CEP70, MAN2B2, TLE1, ATP10A, SMARCA2, METTL3, IQGAP1, SESN1, ANXA6, TKT, CBX1, IGHM, CROCC, PHACTR4, POU2AF1,
MYOC, NUCLEOLIN, USP10, IL2RG, CBLL2, STMN4, KLF4, LSG1, ZNRF4, IGHD, PRKX, POU3F3, CD300C, PSTPIP1, USP9Y, TTC28, PRKCB, KDM1A, RASSF9, FUS, SEC31B, PPIP5K1, IFT122, TULP4, ZNF692,
TCEA2, USP11, LPIN2, NFYC, EIF4ENIF1, SPG7, AMT, WWP2, GLS, CSAD, ATG2B, ACOX3, ACD, TSPAN4, UBR5, ARHGEF3, CXXC1, SULT1A2, PYGM, ITGA6, TACC3, CHN2, CD14, ISYNA1, NEAT1,
MAT2A, EIF2B5, CD5, ZNF609, ELMO3, MEN1, KLHL3, REXO4, MED14, RAC1, EVL, CRIP2, SEC31A, NUMA1, ILF3, CIRBP, CPB2, RBM15B, RRP1B, AKAP17A, INPP5B, U2AF1, SPINK5, VAMP1, CLK3,
TXLNA, PRDM12, CDK5RAP3, PTGER4, TSPYL5, SELPLG, DPYSL4, CLIP3, MAP3K1, AP1G2, TELO2, RAB5C, FRMPD1, NLRP1, CLK2, KIR2DS1, HCFC1, KLHL22, SYNGR2, SYNRG, CD7, DHX38, LGALS9C, NFE2L1, SNX1,
KDM2A, CBLL1, GAA, TSPAN14, GMPPB, LMNB2, NUP133, DUSP6, IL13RA2, THRAP3, MAP1LC3B2, IL9R, LARP4B, KLF2, ITGB2, CCR7, TAF1C, PDE12, NIPSNAP1, GATM, PRR14, MBL2, ARHGDIB, CPSF1, ATRN,
DGKA, KIR2DL3, ZNF562, ERMP1, CNTNAP1, MACF1, KIR2DS5, GOT1, FAM50B, DDX3Y, CLDN15, SLC4A1AP, ING1, LARP1, EDEM1, ATF7IP2, YLPM1, MON2, RAB3GAP1, PNISR, KIR3DS1, PLAT, CD3E, HNRNPM, ARHGAP4,
GDF3, CBFA2T2, ZNF217, SIN3B, UTY, KIF13B, ARMCX2, PATZ1, DDX5, CBY1, STARD3, STK25, CCL19, ANKRD10, SORL1, IKBKE, TFF1, ZMYM4, SDHA, P2RY4, GPATCH8, ENG, STAT5A, NPTXR, CNTRL,
MOGS, DHTKD1, BTG1, CCR3, MEST, PTH1R, PMCH, HNRNPA0, PHF20, UCKL1, KIR2DL1, SMG6, FOXO1, PRKDC, RBM5, IRF4, SPN, AKT2, CD27, MLANA, INCENP, REV1, LATS1, ATXN2, C2CD2,
MCC, NUP205, ABCC1, TSC22D3, OGT, RAB11B, VTN, KIR2DL5B, UPF2, ALDH3A2, PIM2, MKRN2, NUDCD3, SPON1, SNW1, ALDH18A1, EPN2, ANKRD17, ZNF561, MAP7, WDR19, BBS1, PCNT, USP34, SSRP1,
CLN3, DROSHA, DCHS2, SPOCK2, ITSN2, CD4, GGA3, R3HDM1, NEK3, ECHDC2, VPS35, ABHD6, VPS13B, TRAK1, PIAS4, INTS9, NR2C1, CHRNA6, RAD52, STT3A, OS9, TSC1, PIK3R5, VIM, ADNP,
NOS3, CCNL2, ANK3, VPS13D, NFRKB, SULT1A1, JUP, PDE4B, KAT2A, CLINT1, CD6, RALGAPB, MCPH1, ADD1, INSIG2, ZNF236, ACO1, THSD1, TBX21, PDPR, ACR, CD53, KIR2DS3, RFX1, CALB2,
PRDM2, KIR2DL2, STK38, EHMT1, RBM6, LRIG2, CCNL1, DNMT3A, TFG, NCAM2, MSL2, CREBZF, KDM5D, CBX8, FUBP1, RASSF2, METTL17, SERPINH1, PPP5C, HNRNPA1, ABCA5, MORC2, GOLGA3, TNFAIP2, USPL1,
DMTF1, PLXNB2, GTF2H4, LGALS9, DNAH6, GPX5, ADCY10, PDAP1, ENGASE, PIK3C2B, RPGR, RPA1, RBM4B, ADARB2, ACTL7A, SCARB1, HOXB2, ZNF532, EP400, INPP5D, ARHGEF5, SGSM2, HCK, ATPAF2, MAPRE2,
EZR, ZCCHC8, MCCC2, DGKE, PRM1, PMCHL1, CHKB, SMR3B, KNTC1, KIR3DP1, MTMR9, EEF2, TPTEP2-CSNK1E, ASXL1, FOS, CHTOP, IKZF1, TRIO
